decreased protein kinase activity during mitotic G2 phase
Schizosaccharomyces pombe, PomBase single-locus phenotype annotations

A molecular function phenotype in which the observed rate of a protein kinase activity is decreased during the G2 phase of the mitotic cell cycle.

Identifier: FYPO:0003436
Synonyms: reduced protein kinase activity during mitotic G2 phase
Parent terms: is a decreased protein kinase activity during mitotic interphase

Genes whose perturbation gives this phenotype (3):
- cdc2 (cyclin-dependent protein kinase Cdk1/Cdc2): cdc2-33 (amino_acid_mutation, Not assayed or wild type, Enzyme assay data) PMID:9303312
- clp1 (Cdc14 family protein phosphatase Clp1): clp1+ (wild_type, Overexpression, Enzyme assay data) PMID:11448769
- rum1 (CDK inhibitor Rum1): rum1+ (wild_type, Overexpression, Co-immunoprecipitation experiment) PMID:8521500; rum1+ (wild_type, Overexpression, Enzyme assay data) PMID:9552380
